# diffuse scleroderma

Organism: Rattus norvegicus
Source: Rat Genome Database disease ontology annotations
Evidence codes: ISO sequence orthology

A rapid onset form of SYSTEMIC SCLERODERMA with progressive widespread SKIN thickening over the arms, the legs and the trunk, resulting in stiffness and disability.

Genes annotated directly (22):
- Adipoq (adiponectin, C1Q and collagen domain containing): severity, ISO PMID:21615510
- Agt (angiotensinogen): ISO PMID:14730619
- Bank1 (B-cell scaffold protein with ankyrin repeats 1): susceptibility, ISO PMID:19815934
- Cav1 (caveolin 1): susceptibility, ISO PMID:22402147
- Ctss (cathepsin S): ISO PMID:32515028
- Cxcl6 (C-X-C motif chemokine ligand 6): ISO PMID:18432520
- Fcgr2a (Fc gamma receptor 2A): ISO PMID:8254199
- Il10 (interleukin 10): ISO PMID:9034992
- Il13 (interleukin 13): ISO PMID:16832637
- Il17f (interleukin 17F): severity, ISO PMID:32686186
- Il25 (interleukin 25): severity, ISO PMID:32686186
- Il6 (interleukin 6): treatment, ISO PMID:20338043
- Irak1 (interleukin-1 receptor-associated kinase 1): susceptibility, ISO PMID:21898345
- Kdr (kinase insert domain receptor): ISO PMID:19886888
- RT1-Ba (RT1 class II, locus Ba): susceptibility, ISO PMID:11014350
- Stat4 (signal transducer and activator of transcription 4): susceptibility, ISO PMID:23755762
- Tap1 (transporter 1, ATP binding cassette subfamily B member): susceptibility, ISO PMID:16112028
- Tap2 (transporter 2, ATP binding cassette subfamily B member): susceptibility, ISO PMID:16112028
- Tgfbr1 (transforming growth factor, beta receptor 1): ISO from CTD PMID:27228633
- Tlr2 (toll-like receptor 2): disease progression, ISO PMID:21905008
- Top2a (DNA topoisomerase II alpha): ISO PMID:16180014
- Wrn (WRN RecQ like helicase): ISO PMID:16906373

Shown not to apply (2):
- Cav1 : no association, ISO PMID:22402147
- Stat4 : no association, ISO PMID:19286670; ISO PMID:23755762

Identifier: DOID:1580
Synonyms: diffuse cutaneous systemic sclerosis; Diffuse Systemic Sclerosis; sudden onset scleroderma; sudden onset sclerodermas
Parent terms: is a systemic scleroderma
